Disease: bile duct disease
Species: Xenopus laevis
Database: Alliance of Genome Resources disease annotations
Description: A biliary tract disease located in one or more bile ducts.
Identifier: DOID:4138
Synonyms: bile duct diseases; bile duct disorder; disorder of bile duct
Parent terms: is a biliary tract disease
Child terms with annotated genes: cholestasis (130); biliary atresia (22); common bile duct disease (10); Bile Duct Neoplasms (160); cholangitis (16)
Evidence codes: IEA electronic annotation

Associated genes (4):
- f3.L (coagulation factor III (thromboplastin, tissue factor) L homeolog): marker via orthology, IEA based on F3 (Hsa)
- f3.S (coagulation factor III (thromboplastin, tissue factor) S homeolog): marker via orthology, IEA based on F3 (Hsa)
- idh1.L (isocitrate dehydrogenase 1 (NADP+) L homeolog): implicated via orthology, IEA based on IDH1 (Hsa)
- idh1.S (isocitrate dehydrogenase 1 (NADP+) S homeolog): implicated via orthology, IEA based on IDH1 (Hsa)

Further genes annotated to more specific terms (281):
vegfa.S, met.S, tjp2.S, shh.S, ifng.L, entpd2.S, nup62.L, pten.L, gnas.S, vipas39.L, runx3.L, atp8b1.L, hsp90ab1.L, stat4.L, ezh2.S, ppia.L, rassf8.S, apc.S, cftr.L, pir.L, ppp3ca.S, sell.L, krt18.S, usp53.L, kmt2c.S,
ppia.S, anxa2.L, cxcl10.L, utp4.S, il1b.L, ezh2.L, ins.S, notch2.S, vps33b.L, xpo1.S, mthfr.S, cxcl10.S, met.L, gata6.S, hgf.S, cc2d2a.L, unc45a.L, cycs.S, lrp1b.L, socs3l.S, adipoq.L, cdkn1a.L, myo5b.S, smad4.L, sod2.L,
socs3.S, notch2.L, rnf43.L, wdhd1.L, hamp.S, pskh1.S, tep1.L, abcc2.L, fut2.S, gata6.L, gstm1.S, apoe.L, slc7a5.L, sptb.L, kit.S, apoa1.L, socs3l.L, muc2.L, cpeb4.S, lrp1b.S, apoe.S, spint2.S, lepr.L, tymp.L, abcd3.S,
hgf.L, slc7a5.S, gli2.S, anxa2.S, dlk1.L, cycs.L, arid1a.S, slc51a.L, ncam1.L, dcdc2.S, vdr.L, jag1.L, pbrm1.L, braf.S, cpeb4.L, ctla4.S, il1r2.L, prex2.S, mmp9.2.S, lepr.S, foxp3.L, slc4a1.S, krt18.3.L, slc51a.S, alox5.S,
spint1.L, mdm2.S, fut2.L, shh.L, ggt1.S, adrb2.L, atp8b1.S, bcs1l.L, fscn1.L, gnas.L, entpd2.L, il4r.L, panx2.L, lbr.S, rassf8.L, nr3c1.L, muc4.L, mki67.S, ccl5.L, ppp3ca.L, il6.S, ank1.L, atg101.L, nr3c1.S, ca1.L,
pawr.L, fgf2.S, smad10.L, rac1.L, bap1.S, lep.S, rnf43.S, bap1.L, il4r.S, vegfa.L, mtap.L, hdac3.S, krasl.S, thbs1.L, nr1h4.L, usp53.S, pten.S, adipoq.S, krt18.3.S, cyp7b1.L, lep.L, mki67.L, faslg.L, hamp.L, ifng.S,
sell.S, tnf.L, socs3.L, hsp90aa1.L, tnf.S, faslg.S, ank1.S, krasl.L, rela.L, slc60a1.S, ptgs2.S, dcdc2.L, ca2.S, smad4.S, cxcl8a.L, mmp9.S, ttr.L, ptgs2.L, tgfb1.L, muc6.L, prss56.L, runx1.S, epb42.S, muc4.S, spint2.L,
rela.S, nos2.S, wnt9a.L, cxcl8a.S, ogg1.L, osbp2.L, jag1.S, ctla4.L, lbr.L, kit.L, ncam1.S, nos2.L, notch1.L, kmt2c.L, slc60a1.L, osbp2.S, thbs1.S, tmem67.S, tlr9.L, alox5.L, arid1a.L, krt18.L, il10.S, il1b.S, amacr.L,
hsd3b7.L, nras.L, dlk1.S, nr1h4.S, gstp1.L, ggt1.L, tgfb1.S, ccl5.S, mthfr.L, runx1.L, abca1.S, spint1.S, acox2.L, sox2.L, akr1d1.S, fut1.L, fgf2.L, gli2.L, braf.L, prss56.S, prex2.L, apoa1.S, il18.L, smad10.S, gnrhr.L,
hsp90ab1.S, idh2.L, fscn1.S, abca1.L, apob.S, zfyve19.L, ca2.L, ins.L, tjp2.L, sod2.S, il10.L, mgmt.L, apob.L, sox2.S, hdac6.L, fut1.S, notch1.S, xpo1.L, mgmt.S, il18.S, muc5ac.L, tjp1.S, utp4.L, epb42.L, mmp9.2.L,
becn1.L, panx2.S, ttr.S, prss2.L, atg101.S, foxp3.S, wnt9a.S, il6.L, alb.S, cdkn1a.S, alb.L, pawr.S, runx3.S, abcb11.2.S, myo5b.L, slc4a4.L, rpgrip1l.L, cftr.S, fas.S, apc.L, vdr.S, slc4a1.L, idh2.S, hsd3b7.S, adrb2.S,
mmp2.S, akr1d1.L, muc5ac.S, mdm2.L, slc4a4.S, cp.L
